purine nucleobase catabolic process
Saccharomyces cerevisiae S288C, Gene Ontology annotations

The chemical reactions and pathways resulting in the breakdown of purine nucleobases, one of the two classes of nitrogen-containing ring compounds found in DNA and RNA, which include adenine and guanine.

Identifier: GO:0006145
Synonyms: purine base breakdown; purine base catabolic process; purine base catabolism; purine base degradation
Parent terms: is a purine nucleobase metabolic process; is a nucleobase catabolic process; is a purine-containing compound catabolic process
Child terms with annotated genes: adenine catabolic process (1); guanine catabolic process (1)
Aspect: biological process
Evidence codes: IBA biological aspect of ancestor

Genes annotated directly (1):
- DAL1 (allantoinase): involved in, IBA

Further genes annotated to more specific terms (2):
GUD1, AAH1
